XPO5
Homo sapiens, miEAA, NPInter mature

microRNAs (5):
hsa-miR-425-5p, hsa-miR-500b-5p, hsa-miR-142-3p, hsa-miR-5590-3p, hsa-miR-362-5p
